Organism: Escherichia coli K-12
Source: Gene Ontology annotations
Aspect: biological process
Evidence codes: IDA direct assay

Genes annotated directly (2):
- uvrD (DNA helicase II): involved in, IDA PMID:31757945
- mutL (DNA mismatch repair protein MutL): involved in, IDA PMID:31757945

Complexes and other annotated entities (1):
- MutL-UvrD DNA helicase complex: involved in, IDA PMID:31757945

Further genes annotated to more specific terms (1):
rnhB

GO term: mismatch repair involved in maintenance of fidelity involved in DNA-dependent DNA replication
A mismatch repair process that corrects errors introduced that ensures the accuracy of DNA replication.
Identifier: GO:0070716
Parent terms: is a mismatch repair; part of DNA-templated DNA replication maintenance of fidelity
Child terms with annotated genes: ribonucleotide excision repair (1)
